Transcription factor: MYBL2 (MYB proto-oncogene like 2)
Species: Homo sapiens
Database: ChEA3 tissue library, colon
Content: genes co-expressed with the factor in samples of this tissue

Co-expressed genes (300):
TACC3 KIFC1 PLK1 SNRPB ATAD3A TYMS DTYMK SIGMAR1 RAD54L CDCA5 CDC20 FOXM1 TROAP PPP5C PA2G4 TUBG1 PKMYT1 CDCA8 TEDC2 U2AF2 TPX2 PRMT1 PHF19 AURKB FBL
PSMA7 MRGBP PPP1R14B TOMM40 PPM1G TCOF1 POLD1 MRTO4 CDC45 FARSA CDK4 PSMC3 EIF5A NME1 PERM1 SRM KHSRP RUVBL2 MRPL37 CCT7 ZMYND19 FANCG TUBA1B SLC4A2 NOP2
TOMM6 SSRP1 IPO4 UBE2S GINS2 ENTR1 RRP9 ZWINT ESPL1 GAL E2F1 TRIM28 GTSE1 PSMD3 ACD NUDT5 PTBP1 KPNA2 NAA10 HRAS SLC25A22 UTP4 VARS1 CHAF1A EBNA1BP2
TOMM34 DNMT1 NOC2L CCDC137 PSMD13 MRPL58 GRWD1 SKA3 POLE3 ATIC BOP1 MCM7 ASF1B FEN1 SMPD4 NASP UBE2M STIP1 MCM5 POP7 KNSTRN TFDP1 HNRNPL HJURP RNPS1
PSMD11 SNAPC4 SUV39H1 H2AX KIF2C KIF18B USP5 NT5DC2 ALYREF POMGNT2 CCNF CCNB1 TRMT112 CENPW WDR5 PSME3 RANGAP1 CDT1 LIG1 TMEM201 NACC1 PDRG1 BYSL SAC3D1 NCAPH
CENPO PIMREG HROB SARS2 PAICS PDAP1 SPINDOC CDK2 PLEKHN1 HMGB2 NAP1L4 BNIP3P11 SHCBP1 HMBS AHCY TUBB WDR77 GEMIN4 ILF3 SNRPA1 RNASEH2A SMARCD1 EFTUD2 DPH2 RUVBL1
EMC8 CKS2 MCM6 NUCLEOLIN HMGB1 NUDT1 CTU2 TEAD4 G6PD FTSJ1 INCENP YTHDF1 TIMELESS MCM2 RAN HOXC9 QSOX2 SMARCB1 CDC6 MEN1 RECQL4 MRPL9 NAT10 ELAVL1 TK1
SRRT CCDC124 PSMB2 ORC1 CTD-2318O12.1 MCM3 HNRNPD PUF60 MRPL17 TTI1 TRIP13 PYCR3 RRP36 CAD BCL2L12 NOC4L TP73 GPATCH4 H2AZ1 NUP188 SAE1 MKI67 EME1 CEP55 SNRNP25
MDC1 CKAP2L BIRC5 TPD52L2 RAC3 SLC5A6 FBXO41 ATAD3B SCARB1 WDR46 ANP32A PMPCA GPS1 SMYD5 UHRF1 PSRC1 PRRC2A DHX37 MAD2L1 AURKA KPNB1 SNRPC CCT5 MRPS2 MLF2
EIF4G1 RRP1 CNOT9 NAT14 ADISSP RCC1 PSMC5 TUBB4B PRC1 CDR2L DNAAF5 EXOSC4 SPAG5 SPOUT1 GCSH SMS RUMY4 AC112497.1 KIF4A THOP1 HOXC5 HMGN2 RNF26 EEF1A2 IMP4
SETD1A MRPL38 CDC25C SURF2 TKT WDR62 NUP93 USP39 CDK5RAP1 OTX1 TRAP1 PSMB7 FTSJ3 MRPS34 ARMC6 PPIA NCAPG MRPL45 HDGF SLX9 AC068134.10 KARS1 CSTF2 HCFC1 GTF2H4
PARP1 PGP CCNA2 TOMM22 POM121C PRMT5 PARK7 KIF20A PKN3 FUS MCM4 ASIC1 CDK1 RBM14 CBX2 DBNDD1 XRCC3 RPA1 CBX1 LRRC59 SNRNP200 PFAS TCF3 MRPS26 NUP85
